Organism: Homo sapiens
Source: Human Protein Atlas

Genes (258):
ZBP1, BCL11A, DTHD1, TRBV25-1, LCK, TRBJ2-7, GZMA, TESPA1, PATL2, TRAV8-4, SLFN12L, TIGIT, ANKRD44, LTA, CD28, P2RY10, TRBV4-1, CD6, CD96, TRGC2, GZMB, GNLY, PTGDR, CTLA4, CERKL,
UBASH3A, KLRC2, TRAV19, CD52, ITGAL, RNF166, TRAV29DV5, SLAMF7, SLA2, ZNF831, TRBV28, GRAP2, GPR15, MATK, TRBJ2-1, TRBV7-6, TRBC2, SP140, ADGRG5, CD226, ITGB7, ZNF683, TMA7B, TENT5C, CD247,
RASAL3, PDCD1, TRAV16, CXCL9, TRGV9, CD22, APOBEC3H, PDE7A, MAP4K1, TRBV6-1, TRAV13-1, TRBV7-2, SATB1, LY9, RGS1, CARD11, TRBJ1-2, KLRC1, GGTA1, SH2D2A, CD69, TRBV6-5, TRAV2, CLEC2D, TRAV13-2,
TRAV17, IL21R, CYTIP, CD3E, TRBV24-1, XCL1, KLHL6, KLRF1, TRBV7-3, TRAV9-2, KLRC3, SH2D1A, GALNT3, TRBV19, TRBV6-3, TRBV7-9, PLCXD2, GZMK, MPZL3, C11orf21, IL2RB, NUP210, ABCB5, RTKN2, PCED1B,
GBP5, STAT4, CDC42SE2, TRAV14DV4, CD40LG, TRAV12-3, RHOH, TRAV5, HLA-DRA, IL2RG, TRAV8-1, TRBJ1-1, THEMIS, RUNX3, HLA-DOA, HLA-DMA, TRBV3-1, TRBV5-4, PYHIN1, CCDC88B, PARP15, TRAV12-2, ATP2A3, FCRL3, TRBV5-6,
HLA-F, TAGAP, TRBV10-3, TRAV3, IKZF1, CXCR4, TRBV4-2, GPR174, CIITA, TRBV12-4, CST7, HLA-DPB1, XCL2, BTN3A1, CD8A, PARP8, ZAP70, TRAV4, KLRB1, MYBL1, TRBV6-6, CD3D, PTPRC, KLRC4, SEPTIN1,
TRAT1, TRAV1-2, DENND1C, NKG7, ICOS, TRBV18, SAMD3, CARMIL2, IL23R, GFI1, SYTL1, PLCH2, TRAV23DV6, LAT, CRTAM, IL2, TTC16, PGGHG, ITGA4, CCL5, CD74, ACAP1, HLA-DMB, GPR18, NLRC3,
TRAV8-2, GPRIN3, KLRK1, CNTRL, EOMES, CAMK4, SH2D3A, GZMM, CD3G, TRGV8, HLA-DPA1, IFNG, TRAV27, CXCL11, TRAV21, KCNA3, ACSL6, ZNF80, TRAV8-3, TRBV13, SNAI3, NCR3, SCML4, TRAC, HEATR9,
PRKCQ, TRGV4, PBX4, CD7, PTPN7, TXK, SH2D1B, CD2, TRBJ2-3, TRGV2, HLA-DQA1, KIR3DL2, SIDT1, TRGV3, ARHGAP15, SKAP1, CD48, KLRD1, TSPAN32, TMC8, BCL11B, CD8B, FCRL6, CD5, TRGC1,
TRBV2, PLD4, HSH2D, FASLG, CTSW, TCF7, SYTL3, GZMH, CDHR1, TRBV5-1, ITK, APBA2, PTPN22, TRBV23-1, PNMA3, TRBV9, PRF1, DEF6, H1-3, DUSP2, SIRPG, TBX21, TRBV20-1, TRBV27, SHISAL2A,
TRBV15, ERFL, TRBV29-1, RASGRP1, TRAV8-6, TRAV12-1, TMIGD2, TRBC1

Gene class: Adipose visceral - T-cells (cell type enriched in tissue)
